Organism: Homo sapiens
Source: Enrichr library Rummagene transcription factors
Set type: gene sets mined from supplementary tables of open-access papers
Resource: https://rummagene.com/

Genes (862):
AAK1, ABCC1, ABCC10, ABCG1, ABHD1, ABHD16A, ABI1, ABLIM1, ABR, ABTB1, ACAP1, ACAP2, ACBD4, ACOX3, ACP3, ACSS1, ADAMTS10, ADAMTS6, ADAR, ADCK2, ADCK5, ADCY7, ADD3, ADRB2, AGAP2,
AGTRAP, AMBRA1, ANKHD1, ANKHD1-EIF4EBP3, ANKRD12, ANKRD23, ANKRD44, ANKS1A, ANKS3, ANKZF1, ANTXR2, AP3M2, AP5B1, AP5M1, AP5Z1, APBB1IP, APBB3, APC, APOBEC1, APPL2, AQP3, AQP9, AR, ARAP1, ARAP3,
AREL1, ARHGAP12, ARHGAP25, ARHGAP27, ARHGAP30, ARHGAP4, ARHGAP45, ARHGAP9, ARHGEF18, ARHGEF2, ARHGEF3, ARHGEF4, ARID1B, ARID3B, ARID4A, ARID5A, ARID5B, ARL15, ARL4C, ARMC8, AS3MT, ASB7, ASXL2, ATF7IP, ATG12,
ATG2A, ATOSA, ATOSB, ATP10D, ATP11B, ATP5MG, ATP5MGL, ATP6AP1, ATXN7, AVPR2, AXIN2, B4GALNT1, B4GALT1, BACH1, BCAS3, BCKDHA, BCL11B, BCL2, BCL2L11, BCL6, BIN1, BIN2, BLOC1S1, BMAL1, BNIP3L,
BORCS8-MEF2B, BRF1, BSDC1, BTBD7, BTG1, BTG2, CALCOCO1, CALHM6, CAMK1D, CAMTA2, CARD11, CBX7, CBX8, CCDC125, CCDC142, CCDC166, CCDC88C, CCDC93, CCNL1, CCSAP, CD19, CD2, CD22, CD226, CD27,
CD37, CD3D, CD52, CD53, CD69, CD7, CD84, CDC14B, CDC14C, CDK13, CDKN1B, CDS2, CDYL2, CEBPB, CEP350, CFP, CHD3, CHKB, CHMP1B, CHPF2, CHRNA2, CIART, CIPC, CITED2, CKLF,
CLCF1, CLCN3, CLCN7, CLEC2D, CLINT1, CLK1, CLK4, CMC1, CNN2, CNOT12, CNPPD1, CPNE1, CREBBP, CREBRF, CRIM1, CRLF3, CROT, CSNK1G1, CSRNP1, CTPS2, CTSA, CTSE, CTSO, CTSS, CTSW,
CTXN1, CYRIA, CYTH4, DCAF5, DCAF8, DCUN1D3, DDIT3, DENND1C, DENND4B, DENND4C, DENND6B, DGKQ, DGUOK, DHX57, DHX58, DIP2B, DLG1, DNAJA4, DNAJB4, DNAJB9, DNAJC4, DNM2, DNMBP, DOCK2, DOP1B,
DPP4, DPY19L3, DRC9, DSE, DTX1, DTX3L, DUSP1, DUSP2, DUSP7, DYRK1B, EFR3A, EGFL8, EIF1, EIF4E3, EIF4EBP3, ELK1, ELMO2, ELOVL7, EOMES, EPG5, ESCO1, ESYT2, ETFBKMT, ETS1, EVA1B,
EVI2B, EYA2, EZH1, FAM117A, FAM117B, FAM13B, FAM193A, FAM193B, FAM53C, FBRS, FBXL12, FBXL20, FBXL4, FBXO27, FBXO28, FBXO32, FBXW4, FCHO2, FCHSD2, FEZ2, FGD3, FHIP1B, FLI1, FLOT1, FLT3LG,
FOSB, FOXD2, FOXJ2, FOXO4, FRAT1, FRYL, FXYD5, FYCO1, FYN, GAB3, GABARAP, GABARAPL2, GABBR1, GADD45A, GALNT10, GANC, GBA2, GBP4, GBP7, GCC1, GCNT2, GHRL, GIGYF1, GIMAP1, GIMAP6,
GIMAP8, GLCCI1, GLIPR2, GMFG, GMIP, GNPTG, GOLGB1, GOLM1, GOPC, GPATCH2, GPATCH2L, GPR107, GPR132, GPR171, GPR174, GPR18, GRAMD2B, GRAP, GRAPL, GRINA, GRIPAP1, GSDMD, GSE1, GTPBP2, H2AC20,
H2AC25, H6PD, HAAO, HABP4, HAGHL, HBP1, HCST, HDAC7, HDGFL3, HDHD2, HECA, HECTD3, HELZ2, HERC3, HID1, HINT3, HIPK1, HIVEP2, HSD11B1, HSH2D, HSPA1A, HSPA1B, IBA57, ID1, IER2,
IER5, IFFO1, IFFO2, IFI27, IFI27L1, IFI27L2, IFIT1, IFIT1B, IFIT3, IFNAR1, IGF2R, IKBKG, IL10RB, IL17RA, IL18BP, IL20RB, IL21R, IL27RA, IL2RG, IL7R, INAFM1, ING4, INPP1, INPP4A, IQCE,
IQSEC1, IRF1, IRF2, IRF2BP2, IRF2BPL, IRF7, IRF9, ISG15, ITCH, ITM2B, ITPK1, ITPR3, ITSN2, JAK1, JMJD7-PLA2G4B, JUNB, JUND, KBTBD11, KCNJ8, KCTD2, KDM3B, KDM4C, KDM6B, KDM7A, KIDINS220,
KIF1B, KIF21B, KIF3B, KIFC2, KIZ, KLC4, KLF2, KLF3, KLF6, KLF7, KLHL17, KLHL2, KLHL24, KLHL25, KLHL26, KLHL36, KLHL6, KMT2D, L3MBTL3, LACTB2, LATS2, LAX1, LDLRAD4, LEMD2, LENEP,
LENG9, LFNG, LGALS4, LGALS8, LIME1, LIMK2, LIMS1, LIN37, LMBR1L, LRCH1, LRCH3, LRRC61, LRRC8C, LTB, LYRM1, LYSMD4, LYST, MACF1, MADD, MAFK, MALT1, MAML1, MAML2, MAN1C1, MAP1LC3A,
MAP1LC3B, MAP1LC3B2, MAP4K3, MAPRE3, MARK4, MARVELD1, MASP2, MAST3, MAU2, MBD5, MBOAT4, MCL1, MDP1, MECP2, MED13L, MEF2A, MEF2B, MEF2D, MEIS3, MEIS3P1, MEIS3P2, METTL23, METTL27, MGAT1, MIDEAS,
MIMS2, MINDY1, MINDY2, MKNK1, MLLT10, MLLT6, MLYCD, MNDA, MOB3C, MORN3, MOSMO, MPND, MPPE1, MR1, MROH1, MSANTD2, MSI2, MTA3, MTMR12, MTMR3, MX1, MX2, MXD4, MYLIP, MYO9B,
N4BP2L1, NABP1, NAGA, NANOS1, NARF, NCK2, NCLN, NEDD9, NEIL1, NEMP2, NEURL3, NFIC, NFKBIA, NFKBID, NHLRC3, NIN, NIPAL3, NLRC3, NLRC5, NMB, NMNAT2, NOD1, NOTCH2, NPRL2, NR1D2,
NR2C2, NRBP1, NSD1, NSD3, NSG2, NUDT18, NXPE3, OASL, OPLAH, ORAI1, ORM1, ORM2, OS9, OSBPL7, OSTM1, OTUD1, OXLD1, P2RY10, PACS1, PARP14, PARP16, PARP4, PARP8, PAX5, PBXIP1,
PCMTD1, PCMTD2, PCNX3, PDE1B, PDE2A, PDE4B, PDE4D, PDE4DIP, PDE6D, PDE7A, PDLIM5, PEAK1, PELI1, PER1, PEX11G, PEX3, PFKFB2, PGAM2, PHETA1, PHF1, PHF20L1, PHF21A, PHLDB3, PHYHD1, PI4KB,
PIAS1, PIGH, PIK3CD, PIK3R1, PIK3R5, PIKFYVE, PIM3, PINK1, PITPNC1, PITPNM1, PKN1, PLA2G4B, PLA2G5, PLCXD2, PLD3, PLEKHM1, PLEKHM2, PLEKHO2, PLPP6, PNPLA7, PNRC1, PPARD, PPCDC, PPOX, PPP1R15A,
PPP1R16B, PPP1R9B, PPP2R5B, PPP3CC, PPP6R2, PRDM11, PRDM2, PRKCQ, PRKRA, PRXL2C, PSKH1, PSME2, PTGER1, PTGR3, PTK2B, PTPN18, PXK, PXMP4, PYHIN1, QPRT, RAB11FIP1, RAB11FIP4, RAB2B, RAB33B, RAB37,
RAB3D, RAB4A, RAB5C, RABGAP1L, RALGAPB, RAPGEF2, RAPGEF6, RARA, RARRES2, RASA3, RBL2, RBMS1, RCOR3, RFFL, RFX3, RFX5, RGL2, RGS2, RGS3, RHBDD1, RHBDL1, RHOT1, RIN3, RINL, RIPOR2,
RLN3, RNASEK, RNASEL, RNF111, RNF123, RNF13, RNF144A, RNF166, RNF169, RPS6KA1, RRAD, RRAS, RSBN1, RSRP1, RTN4RL1, RUNDC3B, RUSC1, RWDD3, SAMD9L, SAP25, SAT1, SBF1, SCAI, SCAPER, SDCCAG8,
SECISBP2L, SELENON, SELENOO, SELPLG, SEMA4A, SEMA4F, SENP7, SERINC5, SERPINI1, SERTAD2, SFI1, SFN, SFXN3, SGK1, SGSH, SH2B1, SH2B3, SH2D3C, SHPK, SIDT1, SIKE1, SIPA1L3, SIT1, SKI, SLC12A9,
SLC25A25, SLC25A45, SLC26A11, SLC27A4, SLC35D2, SLC35F6, SLC36A1, SLC37A1, SLC37A3, SLC38A9, SLC40A1, SLC41A1, SLC46A3, SLC50A1, SLC9A8, SMAD4, SMAD7, SMAP2, SMIM14, SMIM19, SMOX, SMPD1, SMPDL3A, SMURF2, SNTB1,
SNX33, SOCS1, SORL1, SP100, SP110, SP4, SPATA1, SPATA13, SRGN, SSH2, STAT2, STIM1, STK10, STK17B, STK25, STK38, STX4, SUN2, SUSD2, SYNJ2BP, SYTL1, TAF7, TAGAP, TAGLN, TAMALIN,
TAOK2, TAOK3, TASOR, TBC1D10C, TBC1D17, TBC1D20, TBC1D22B, TBC1D8B, TBC1D9B, TBX6, TCAIM, TCN2, TCP11L2, TEF, TENT5A, TESC, TESPA1, TGFBR1, TGIF2, TGOLN2, THAP3, THEMIS, THTPA, THY1, TIPARP,
TIPE1, TIPE2, TM6SF1, TMEM127, TMEM167B, TMEM191B, TMEM191C, TMEM38B, TMEM63A, TMEM71, TMEM9B, TMOD4, TNFAIP3, TNFRSF18, TNFRSF25, TNFSF10, TNFSF8, TNK2, TNNT3, TNRC18, TNRC6B, TOB1, TOB2, TOR4A, TPP1,
TPST2, TRAF3IP3, TRIM11, TRIM14, TRIM3, TRIM62, TRPM4, TSLIG3C, TSPAN5, TSPO, TSPYL1, TSPYL4, TSPYL6, TTBK2, TTC17, TTC38, TTYH3, TUG1, TUT7, UBALD1, UBASH3B, UBC, UBE2D1, UBE2W, UBOX5,
UBXN11, UCKL1, UGCG, ULK2, ULK3, USP18, USP2, USP20, USP32, USP35, USP41P, USP48, USP6, UST, UTRN, VAMP1, VAPB, VAV3, VEZF1, VGLL4, VOPP1, VPS26C, VPS37B, WBP1, WBP1L,
WDR13, WDR45, WDR81, WDTC1, WHAMM, WLS, XAF1, XPA, YPEL3, YPEL5, ZBTB2, ZBTB21, ZBTB24, ZBTB33, ZC3H6, ZC3HAV1, ZDHHC15, ZDHHC17, ZDHHC20, ZFHX2, ZFP3, ZFP36, ZFP36L1, ZFP36L2, ZFTRAF1,
ZKSCAN3, ZKSCAN4, ZMYND8, ZNF148, ZNF276, ZNF394, ZNF638, ZNFX1, ZNRF2, ZSCAN29, ZSWIM6, ZSWIM8

Gene set: PMC9362915-pone.0272017.s004.xlsx-Day5 -0 7 Top-BBX BBX
Study: PMC9362915
